# Mental Depression

Organism: Homo sapiens
Source: Harmonizome dataset DisGeNET Gene-Disease Associations
Set type: disease
Association: gene-disease associations curated from genetic association studies
Measurement: genetic association by data aggregation from genome-wide association and other genetic association studies

Genes (1379):
A1CF, A2M, AADAT, AANAT, ABAT, ABCA1, ABCA13, ABCB1, ABCC11, ABCC8, ABCC9, ABL1, ACACA, ACACB, ACAD8, ACCS, ACE, ACHE, ACKR1, ACKR3, ACOT7, ACOX1, ACR, ACSL4, ACSS2,
ACTA2, ACTB, ACTBL2, ACTG1, ACTG2, ADAM10, ADAMTS13, ADAMTS2, ADCY1, ADCY5, ADCY7, ADCY8, ADCYAP1, ADCYAP1R1, ADH1B, ADIPOQ, ADM, ADORA2A, ADRA1A, ADRA2A, ADRA2B, ADRA2C, ADRB1, ADRB2, ADRB3,
AGO1, AGRP, AGT, AGTR1, AGTR2, AHI1, AHR, AHSA1, AIM2, AIMP2, AKR1A1, AKR1C2, AKR1C4, AKT1, ALB, ALDH2, ALDH3A1, ALDH7A1, ALK, ALOX5, ALOX5AP, ALPK1, ALPL, ALYREF, AMD1,
AMH, AMPD1, AMPD3, AMT, AMY1A, AMY1B, AMY1C, ANK1, ANKK1, ANTXR2, ANXA4, AOAH, AP2B1, APLN, APLNR, APOA1, APOA2, APOA4, APOB, APOBEC3C, APOE, APP, APPL2, APRT, AQP4,
AR, ARC, ARHGEF10, ARID1A, ARIH1, ARL4C, ARMC9, ARRB1, ARRB2, ARSA, ARSD, ARSI, ARTN, ASIP, ASMT, ASPA, ASPM, ASPNAT, ASPSCR1, ASXL1, ATF2, ATF3, ATF4, ATF7IP, ATG5,
ATM, ATN1, ATP12A, ATP1A3, ATP2A2, ATP4A, ATP5F1A, ATP5PD, ATP6AP2, ATP6V1B2, ATP7B, ATRAID, ATXN2, ATXN3, ATXN7, AVP, AVPR1A, AVPR1B, B2M, B3GAT1, BAG1, BAG3, BATF2, BAX, BCAP31,
BCAR1, BCHE, BCL2, BCL2L1, BDNF, BECN1, BGLAP, BHLHE22, BICC1, BMAL1, BMP1, BMP6, BMS1, BPI, BPIFA2, BRCA1, BRCA2, BRD2, BRS3, BST1, BTBD8, C1QL1, C3, CA12, CA2,
CABIN1, CABP1, CACFD1, CACNA1C, CACNA1E, CACYBP, CAD, CALB1, CALB2, CALCA, CALCR, CALD1, CALM1, CALM2, CALM3, CALR, CAMK2A, CAMK2B, CAMK2G, CAMKMT, CAMP, CAPN1, CAPN2, CAPNS2, CAPS,
CARTPT, CASP1, CASP12, CASP8AP2, CAT, CBLIF, CBS, CC2D1A, CCHCR1, CCK, CCL11, CCL18, CCL2, CCL24, CCL3, CCL4, CCL4L1, CCL4L2, CCL5, CCN2, CCND1, CCR2, CD160, CD163, CD1A,
CD200R1, CD274, CD2AP, CD36, CD38, CD6, CD81, CDCA8, CDH13, CDK5, CDK6, CDK7, CDKN1C, CDKN2A, CDKN2C, CDYL, CEBPZ, CFB, CFH, CFL1, CFLAR, CFP, CHAT, CHDH, CHL1,
CHM, CHPF, CHPT1, CHRM2, CHRM3, CHRNA2, CHRNA4, CHRNA5, CHRNA6, CHRNB2, CHRNB3, CHRNB4, CIAO3, CISH, CIT, CLDN5, CLEC4E, CLOCK, CLU, CLYBL, CMKLR1, CNBP, CNR1, CNR2, CNTF,
CNTN3, COL9A1, COL9A2, COL9A3, COMP, COMT, COPE, CORT, COX4I1, COX5A, COX8A, CPE, CPLX1, CPLX2, CPOX, CPT1A, CR1, CREB1, CREB3L1, CREBRF, CRH, CRHBP, CRHR1, CRHR2, CRK,
CRLS1, CRP, CRTAP, CRTC1, CRY1, CRY2, CRYGD, CS, CSE1L, CSF1, CSF1R, CSF2, CSF3, CSMD2, CSPG4, CST3, CSTA, CTLA4, CTNNB1, CTNND1, CTRL, CTSC, CUX1, CX3CR1, CXCL1,
CXCL2, CXCL8, CXCR2, CXCR6, CYB561, CYBB, CYP19A1, CYP1A2, CYP2B6, CYP2C19, CYP2C9, CYP2D6, CYP2D7, CYP2E1, CYP3A4, CYP46A1, CYSLTR1, CYTIP, DAO, DAOA, DAPK1, DAZAP2, DBH, DBI, DCANP1,
DCLRE1C, DCP1B, DCTN1, DDIT3, DDIT4, DDT, DDX53, DEAF1, DECR1, DEFB1, DEGS1, DEPDC7, DESI1, DGCR8, DGKB, DHDDS, DHH, DICER1, DIO1, DIO3, DISC1, DIXDC1, DKK4, DLD, DLG4,
DLX3, DLX4, DMTN, DNAH8, DNAJC5, DNASE1, DNASE1L3, DPP4, DPYSL2, DRD1, DRD2, DRD3, DRD4, DST, DTNBP1, DUSP1, DUSP4, DUSP6, DYNLL1, E2F1, EBPL, EDA, EDN1, EDNRA, EEF1E1,
EEF2, EGF, EGFR, EGR1, EGR3, EHMT1, EIF4E, EIF4EBP1, ELANE, ELAVL2, ELK1, ELK3, ELN, ENAH, ENC1, ENDOU, ENG, ENHO, EPHA4, EPHA5, EPHB1, EPHB2, EPO, ERBB3, ERBB4,
ESR1, ESR2, ETFA, ETS2, ETV3, EXOSC6, EYA1, EZH2, F2R, F2RL3, F3, FAAH, FABP7, FADD, FANCD2, FAP, FAS, FASLG, FAT1, FBLN2, FBXW7, FDPS, FES, FEV, FEZ1,
FFAR1, FGD1, FGF13, FGF17, FGF2, FGF20, FGF21, FGF22, FGF9, FGFR1, FGFR2, FGFR3, FHIT, FHL5, FKBP4, FKBP5, FLAD1, FLNA, FLT4, FLVCR1, FMR1, FOLH1, FOS, FOSB, FOXL1,
FOXO1, FOXO3, FST, FTO, FXR1, FZD1, FZD4, FZD5, FZD6, GABPA, GABRA3, GABRA6, GABRB3, GAD1, GAD2, GADD45A, GAL, GALC, GALR1, GALR2, GALR3, GAP43, GATA1, GATA3, GBA1,
GC, GCG, GCH1, GCLC, GDE1, GDF15, GDNF, GEMIN4, GFAP, GGCT, GH1, GHRL, GHSR, GJA1, GLI1, GLI3, GLO1, GLP1R, GLRX3, GLS, GLUL, GNAQ, GNB3, GOLPH3, GPER1,
GPI, GPKOW, GPM6A, GPR151, GPR158, GPR17, GPR39, GPR42, GPR50, GPR55, GPR65, GPRC6A, GPT, GPX1, GPX4, GRAP2, GRHL3, GRIA1, GRIA2, GRIA3, GRIA4, GRID1, GRIK2, GRIK3, GRIK4,
GRIN1, GRIN2A, GRIN2B, GRIN2D, GRK2, GRM1, GRM2, GRM3, GRM4, GRM5, GRM7, GRM8, GRN, GRPR, GSK3B, GSN, GSTM1, GSTP1, GSTT1, GTF2I, GTF2IRD1, GYPA, GYPB, GYPC, GYPE,
H1-0, H2AC11, H2AC13, H2AC15, H2AC16, H2AC17, HACD3, HARS1, HAT1, HBM, HCLS1, HCN1, HCRT, HCRTR1, HCRTR2, HDAC2, HDAC4, HDAC5, HDAC6, HDAC9, HGS, HIF1A, HINT1, HLA-B, HMGB1,
HMGN3, HMOX1, HNF1A, HOMER1, HOXD13, HP, HPGDS, HSD11B1, HSF1, HSP90AA1, HSP90AB1, HSP90B1, HSPA2, HSPA4, HSPA8, HTR1A, HTR1B, HTR2A, HTR2C, HTR3A, HTR3B, HTR4, HTR5A, HTR6, HTR7,
HTT, ICAM1, IDO1, IDO2, IDS, IFNA1, IFNA13, IFNA2, IFNAR1, IFNB1, IFNG, IFNL3, IGF1, IGF1R, IGF2, IGFALS, IGFBP1, IGFBP2, IGFBP7, IGFBPL1, IL10, IL13, IL15, IL17A, IL18,
IL1A, IL1B, IL1RN, IL2, IL22, IL25, IL2RA, IL2RB, IL33, IL37, IL4, IL5, IL6, IL6R, IMPA2, IMPACT, INO80C, INPP5K, INPPL1, INSR, INSRR, IRF6, IRF8, ISG15, ISG20,
ITGA9, ITGB1, ITGB2, ITGB3, ITK, ITSN2, JAK2, JUN, KANK2, KCNH4, KCNH8, KCNJ6, KCNK2, KCNK9, KDM4A, KDM6B, KDR, KEAP1, KHSRP, KIDINS220, KIT, KITLG, KL, KLK1, KLK3,
KLK8, KMO, KRAS, KREMEN2, KRIT1, KRT20, KRT7, KTN1, KYAT1, L1CAM, LAD1, LAMC2, LAMTOR1, LBP, LCN2, LDHA, LEP, LEPR, LGALS1, LGALS3, LGALS3BP, LGI1, LGR6, LHFPL6, LIF,
LIFR, LIG3, LILRB2, LIMK1, LINC02210-CRHR1, LIPA, LOC102723971, LOC105371045, LPAR1, LPAR2, LPAR3, LPP, LRIT1, LRP2, LTA, LTA4H, LTB4R2, LTBP3, LXN, LY6E, M6PR, MAD1L1, MAFK, MAG, MAGED1,
MALT1, MANF, MAOA, MAOB, MAP1LC3B, MAP2K5, MAP3K20, MAP3K8, MAP6, MAPK1, MAPK14, MAPK3, MAPK8, MAPT, MARCKS, MARK3, MARS1, MAX, MBD2, MBNL1, MBP, MC1R, MC4R, MCAT, MCF2L,
MCF2L2, MCHR1, MCIDAS, MCL1, MCPH1, MDH2, ME1, MECP2, MED12, MEF2A, MEFV, MEIS1, MEN1, MFAP1, MFN2, MIF, MKI67, MKS1, MME, MMEL1, MMP12, MMP2, MMP7, MMP9, MOCOS,
MOG, MORC1, MPG, MPO, MRGPRX1, MRGPRX3, MRGPRX4, MS4A1, MSMB, MSTN, MT-CO2, MT2A, MT3, MTHFD1, MTHFD1L, MTHFR, MTNR1B, MTOR, MTR, MTRR, MTTP, MUC1, MUC16, MUC21, MUSK,
MUTYH, MVD, MXD1, MYBPH, MYD88, MYL12A, MYL12B, MYT1L, MZB1, NANS, NBEAL2, NCAM1, NDE1, NDEL1, NDRG2, NDUFB7, NDUFS4, NEFL, NEFM, NEGR1, NEIL1, NELL1, NES, NF2, NFE2,
NFE2L2, NFKB1, NGEF, NGF, NGFR, NHS, NKPD1, NLGN2, NLGN3, NLGN4Y, NLRP1, NLRP12, NLRP3, NLRP6, NOD2, NOL3, NOS1, NOS1AP, NOS2, NOS3, NOTCH1, NOTCH2, NPAS2, NPAS4, NPC1,
NPEPPS, NPPA, NPPC, NPS, NPSR1, NPTN, NPTX2, NPY, NPY1R, NPY2R, NQO1, NR1D1, NR3C1, NR3C2, NR5A1, NRAS, NRG1, NRG4, NRGN, NRP1, NRTN, NRXN1, NT5E, NTF3, NTF4,
NTN1, NTRK1, NTRK2, NTRK3, NTS, NUCB2, NUDT6, NXPH1, OAS2, OAT, OCA2, OGG1, OPN1SW, OPN4, OPN5, OPRK1, OPRL1, OPRM1, OR10A4, OR2AG1, OR7D4, ORM1, OSR1, OTUD7A, OTX2,
OXER1, OXT, OXTR, P2RX1, P2RX2, P2RX3, P2RX4, P2RX5, P2RX6, P2RX7, P2RY1, P2RY2, P4HB, PADI1, PAEP, PAFAH1B1, PAH, PAM, PANX1, PARP1, PAWR, PCBD1, PCLO, PCNA, PCNT,
PCSK9, PDC, PDE1B, PDE4A, PDE4B, PDE4D, PDGFB, PDIA2, PDK1, PDLIM5, PDPK1, PDSS1, PDYN, PEA15, PEG10, PEG3, PENK, PER1, PER2, PER3, PEX5L, PF4, PFKFB3, PFN1, PGC,
PGD, PGF, PGP, PGPEP1, PGR, PHF8, PHLDA2, PIGR, PIK3CA, PIK3CB, PIK3CD, PIK3CG, PIK3R1, PINK1, PITX2, PKD2L1, PLA2G15, PLA2G1B, PLA2G2A, PLA2G4A, PLA2G6, PLAG1, PLAT, PLAU, PLB1,
PLG, PLXNA2, PLXNA3, PLXNB1, PMCH, PNN, PNOC, PNPLA2, PNPLA6, POLDIP2, POLG, POMC, PON1, POTEM, PPARA, PPARD, PPARG, PPARGC1A, PPBP, PPIG, PPM1F, PPP1R1B, PPP1R2C, PPP1R3B, PPP1R3C,
PPP1R9B, PPP2CA, PPP2R2B, PPP3CC, PPRC1, PRCP, PRDX5, PREP, PRKAR1A, PRKCB, PRKCI, PRL, PRLR, PRMT1, PROS1, PRRT2, PRSS50, PSAT1, PSEN1, PSIP1, PSMC5, PSMD9, PSPH, PSPN, PTEN,
PTGDS, PTGS1, PTGS2, PTH, PTPN4, PTPN5, PTPRC, PVALB, PYCARD, PYY, RAB40B, RABGEF1, RAC1, RAP1A, RAPGEF3, RAPGEF4, RAPSN, RARA, RBM14, RBM14-RBM4, RCL1, REG1A, RELN, REM1, REN,
REST, RETN, RFC2, RGN, RGS10, RGS2, RGS5, RGS7, RIDA, RLN3, RNF103, RNF123, RNF150, RNF19A, RNF213, RNF5, RNH1, RNPC3, ROCK2, ROPN1L, RORA, ROS1, RPL17, RPL34, RPS6KA3,
RSPO1, RUNX1T1, RYR1, S100A1, S100A10, S100A12, S100A8, S100B, SAA1, SAGE1, SAT1, SCARA5, SCD, SCLY, SCN10A, SCN8A, SCPEP1, SDHD, SDS, SELENBP1, SELENOP, SEPHS1, SERPINA1, SERPINA3, SERPINA5,
SERPINA6, SERPINB2, SERPIND1, SERPINE1, SERPINF1, SERPING1, SETD2, SF3B1, SFRP1, SFSWAP, SGCA, SGCE, SGK1, SHBG, SHC4, SHCBP1, SIAE, SIGIRR, SIGLEC7, SIGMAR1, SIK2, SIM1, SIRT1, SIRT2, SIRT6,
SKP2, SLA2, SLC12A2, SLC12A7, SLC16A1, SLC16A10, SLC17A5, SLC17A7, SLC18A1, SLC18A2, SLC1A1, SLC1A2, SLC1A3, SLC22A3, SLC25A20, SLC29A2, SLC29A3, SLC2A1, SLC2A4, SLC33A1, SLC35G1, SLC4A10, SLC5A2, SLC5A7, SLC6A1,
SLC6A15, SLC6A2, SLC6A3, SLC6A4, SLC6A8, SLC8A1, SLC9A1, SLCO1B1, SLCO1C1, SMCP, SMIM10L2A, SMIM10L2B, SMPD1, SMR3A, SMS, SMUG1, SNAI1, SNAP25, SNCA, SNCG, SOAT1, SOCS1, SOD1, SOD2, SORCS3,
SORL1, SORT1, SOSTDC1, SOX2, SPAST, SPINK1, SPOCK1, SQOR, SRD5A1, SREBF1, SRF, SRI, SRM, SRPX, SRR, SRSF5, SST, SSTR4, ST3GAL4, ST8SIA4, STAR, STAT1, STAT3, STAT6, STIM2,
STK32C, STMN1, STN1, STPG4, STX2, STXBP3, SUCLA2, SULT1A1, SULT1E1, SULT2A1, SV2A, SYN1, SYNE1, SYNGR1, SYNM, SYP, SYT7, TAAR6, TAC1, TACR1, TACR2, TACR3, TAL1, TAT, TBC1D9,
TBCA, TBP, TBX19, TBX4, TBX5, TCF3, TCF4, TCF7L2, TCN1, TCOF1, TDO2, TERF2IP, TERT, TES, TET1, TET2, TFAP2B, TFF3, TGDS, TGFA, TGFB1, TGFBR3, TH, THOP1, TICAM1,
TIMELESS, TIMP1, TIMP2, TLE1, TLE5, TLR3, TLR4, TLR5, TMBIM6, TMEM106B, TMPRSS6, TMX1, TNC, TNF, TNFAIP3, TNFRSF11B, TNFRSF1A, TNFRSF1B, TNFSF10, TNFSF11, TNIP1, TNIP3, TNNI3, TOLLIP, TOMM40,
TP53, TP53INP1, TPH1, TPH2, TPPP2, TPSG1, TRAF6, TRD, TREM1, TRERF1, TRH, TRIM21, TRIM69, TRIT1, TRPA1, TRPC3, TRPM1, TRPV1, TSACC, TSC22D3, TSKU, TSNAX, TSPAN31, TSPAN33, TSPO,
TSPYL1, TSSK1B, TSSK2, TST, TTN, TTR, TWIST1, TWNK, TXN, TYMS, UBE2D1, UBE2I, UBE2Z, UBXN11, UCHL1, UCN, UCP2, UGCG, UNC13B, UQCRB, UQCRQ, USE1, USH1G, UTS2, VAMP7,
VCAM1, VCPIP1, VDR, VEGFA, VGF, VLDLR, WASF1, WASF2, WASF3, WDHD1, WDR26, WFS1, WSCD2, WWC1, XBP1, XK, XYLT2, YWHAE, YWHAZ, ZBP1, ZBTB24, ZBTB7A, ZC4H2, ZGLP1, ZMYM2,
ZNF197, ZNF354C, ZNF80, ZNF92

Link: https://www.disgenet.org/browser/0/1/0/C0011570
